Cell type: Neural stem cell, Undefined, Neuroblastoma
Species: Homo sapiens
Database: CellMarker 2.0
Cell Ontology: CL:0000047
Papers: Combined flow cytometric analysis of surface and intracellular antigens reveals surface molecule markers of human neuropoiesis. PloS one 2013 (PMID 23826393)
Tissue: Undefined
Condition: Neuroblastoma

Marker genes (2):
- CD200 (CD200 molecule): experiment (PMID 23826393)
- ITGA6 (integrin subunit alpha 6): reported as CD49f; experiment (PMID 23826393)
